Mouse 5 Lamp5 Lhx6
Mus musculus, Enrichr library Allen Brain Atlas 10x scRNA 2021

Set type: marker genes of a cell type
Resource: https://portal.brain-map.org/

Up-regulated or higher (13):
Hcrtr2, Erh, 4930415C11Rik, Zfp608, Glul, Mrpl52, Scg3, Lin7a, 4930555F03Rik, Mrpl45, Ctif, L2hgdh, Mtss1

Down-regulated or lower (108):
Cbarp, Tubb4a, Dip2c, Ncoa7, Sptbn4, Jund, Pfkp, Pcsk2, Sybu, 1700025G04Rik, Brinp1, Ahi1, Pgm2l1, Grm7, Unc79, Map2k4, Kmt2c, Cdadc1, Zfp329, Hsph1, Scaf8, Kcnip4, Sult4a1, Arpp21, Bbln,
Clasp2, BC005624, Syt7, Tspan13, Scn2b, Srcin1, Trio, Plekha5, Ina, Frrs1l, Stmn4, Stxbp5l, Kcnb2, B3galt1, Cmip, Tbc1d23, Nckap1, Ncam2, Cdr1os, Prkcg, Spag5, Grin1, Fmn2, Nos1ap, Nlk,
Smim13, Stau2, Dst, Reep1, Chd9, Tspan5, Fam135b, Hivep3, Arhgef9, Sptan1, Khdrbs3, Gria3, Gpatch8, Smim48, Fut9, Cwc15, Nfe2l1, Add2, Cdc42bpa, Ppp2r2c, Cx3cl1, Atp9b, Map7d2, Sh3bgrl3, Apba2,
Ryr2, Akt3, Atp9a, Tuba1b, Tnik, Aplp1, Ap3s1, Cacna1c, Stx1b, Mmp16, Eml5, Zbtb7a, Asap1, Syt16, Glrb, Kcnq3, Camk2b, Atp2b2, Nell2, Dtna, Kcmf1, Zfp652, Kcnd2, Abi2, Gls,
Rbfox2, Grid1, Etnk1, Pde4b, Ldb2, Chrm3, Camk2n1, Dync1i1
